Disease: autosomal dominant intellectual developmental disorder 75
Species: Rattus norvegicus
Database: Alliance of Genome Resources disease annotations
Description: An autosomal dominant intellectual developmental disorder that has material basis in heterozygous mutation in the DHX9 gene on chromosome 1q25.
Identifier: DOID:0061048
Synonyms: DHX9-RELATED DISORDER; MRD75
Parent terms: is a autosomal dominant intellectual developmental disorder
Evidence codes: IEA electronic annotation

Associated genes (1):
- Dhx9 (DExH-box helicase 9): implicated via orthology, IEA based on DHX9 (Hsa)
